Organism: Drosophila melanogaster
Source: FlyEnrichr library GO Biological Process GeneRIF Predicted zscore
Set type: genes predicted for the term from their co-expression with genes already linked to it

Genes (75):
- Galphao (G protein alpha subunit o)
- Toll-6 (Toll-6)
- hh (hedgehog)
- brp (bruchpilot)
- btl (breathless)
- chn (charlatan)
- Fife (fife)
- Nrx-1 (Neurexin 1)
- wnd (wallenda)
- fj (four-jointed)
- comm (commissureless)
- Khc-73 (Kinesin heavy chain 73)
- Sdc (Syndecan)
- Cip4 (Cdc42-interacting protein 4)
- pan (pangolin)
- hbs (hibris)
- oc (ocelliless)
- sdt (stardust)
- trn (tartan)
- Trim9 (Tripartite motif containing 9)
- drl (derailed)
- Rbp (RIM-binding protein)
- nmo (nemo)
- Pvf3 (PDGF- and VEGF-related factor 3)
- elB (elbow B)
- ths (thisbe)
- EcR (Ecdysone receptor)
- 2mit (2mit)
- Nrg (Neuroglian)
- Met (Methoprene-tolerant)
- grn (grain)
- tutl (turtle)
- GEFmeso (Guanine nucleotide exchange factor in mesoderm)
- fz2 (frizzled 2)
- Gfrl (Glial cell line-derived neurotrophic family receptor-like)
- dally (division abnormally delayed)
- Eip75B (Ecdysone-induced protein 75B)
- Plc21C (Phospholipase C at 21C)
- Trpgamma (Transient receptor potential cation channel gamma)
- ogre (optic ganglion reduced)
- sca (scabrous)
- fz (frizzled)
- Sema1a (Semaphorin 1a)
- TBPH (TAR DNA-binding protein-43 homolog)
- rg (rugose)
- S (Star)
- CadN (Cadherin-N)
- noc (no ocelli)
- Dscam2 (Down syndrome cell adhesion molecule 2)
- eIF4EHP (eukaryotic translation initiation factor 4E homologous protein)
- Nlg2 (Neuroligin 2)
- side (sidestep)
- Sh (Shaker)
- Hr3 (Hormone receptor 3)
- Blimp-1 (Blimp-1)
- sgg (shaggy)
- Sxl (Sex lethal)
- Lar (Leukocyte-antigen-related-like)
- AGO1 (Argonaute-1)
- ed (echinoid)
- shakB (shaking B)
- Syt1 (Synaptotagmin 1)
- Cirl (Calcium-independent receptor for alpha-latrotoxin)
- fwe (flower)
- TyrR (Tyramine receptor)
- DopEcR (Dopamine/Ecdysteroid receptor)
- elav (embryonic lethal abnormal vision)
- hth (homothorax)
- kn (knot)
- sns (sticks and stones)
- Rbfox1 (RNA-binding Fox protein 1)
- Sema2b (Semaphorin 2b)
- Ten-a (Tenascin accessory)
- fred (friend of echinoid)
- jing (jing)

Gene list: regulation of eclosion (GO:0007563)
